Organism: Homo sapiens
Source: Probes & Drugs

Targets (10):
- MEN1 (menin 1): biochemical pActivity 4.4
- KDM4E (lysine demethylase 4E): biochemical pActivity 5.95
- RXFP1 (relaxin family peptide receptor 1): biochemical pActivity 4.65
- RAB9A (RAB9A, member RAS oncogene family): biochemical pActivity 5.55
- NPC1 (NPC intracellular cholesterol transporter 1): biochemical pActivity 5.35
- MAPT (microtubule associated protein tau): biochemical pActivity 5.03
- KMT2A (lysine methyltransferase 2A): biochemical pActivity 4.4
- AMPC: biochemical pActivity 4.05
- IMPA1 (inositol monophosphatase 1): biochemical pActivity 4.62
- SMN1 (survival of motor neuron 1, telomeric): biochemical pActivity 4.85

Compound: PD226101
